VEGFA
Homo sapiens, miEAA, NPInter mature

microRNAs (150):
- hsa-miR-103a-2-5p
- hsa-miR-106a-3p
- hsa-miR-106b-3p
- hsa-miR-107
- hsa-miR-1180-3p
- hsa-miR-1205
- hsa-miR-1208
- hsa-miR-1236-3p
- hsa-miR-124-3p
- hsa-miR-1246
- hsa-miR-1278
- hsa-miR-1283
- hsa-miR-1284
- hsa-miR-129-2-3p
- hsa-miR-129-5p
- hsa-miR-1293
- hsa-miR-1299
- hsa-miR-132-3p
- hsa-miR-134-5p
- hsa-miR-135b-5p
- hsa-miR-141-3p
- hsa-miR-144-3p
- hsa-miR-145-3p
- hsa-miR-150-3p
- hsa-miR-1537-3p
- hsa-miR-15a-3p
- hsa-miR-15b-3p
- hsa-miR-15b-5p
- hsa-miR-16-1-3p
- hsa-miR-17-3p
- hsa-miR-1825
- hsa-miR-185-3p
- hsa-miR-186-3p
- hsa-miR-195-3p
- hsa-miR-199a-3p
- hsa-miR-199a-5p
- hsa-miR-199b-3p
- hsa-miR-199b-5p
- hsa-miR-205-3p
- hsa-miR-205-5p
- hsa-miR-2053
- hsa-miR-20a-3p
- hsa-miR-20b-3p
- hsa-miR-21-3p
- hsa-miR-212-5p
- hsa-miR-26a-2-3p
- hsa-miR-26b-3p
- hsa-miR-296-3p
- hsa-miR-297
- hsa-miR-299-3p
- hsa-miR-29a-5p
- hsa-miR-29b-2-5p
- hsa-miR-300
- hsa-miR-302a-3p
- hsa-miR-302b-3p
- hsa-miR-302c-3p
- hsa-miR-302d-3p
- hsa-miR-302e
- hsa-miR-31-3p
- hsa-miR-3118
- hsa-miR-3121-3p
- hsa-miR-3123
- hsa-miR-3126-3p
- hsa-miR-3129-5p
- hsa-miR-3133
- hsa-miR-3143
- hsa-miR-3145-3p
- hsa-miR-3149
- hsa-miR-3163
- hsa-miR-3169
- hsa-miR-3171
- hsa-miR-32-3p
- hsa-miR-323a-3p
- hsa-miR-323b-3p
- hsa-miR-335-3p
- hsa-miR-339-3p
- hsa-miR-33b-3p
- hsa-miR-340-5p
- hsa-miR-363-3p
- hsa-miR-372-3p
- hsa-miR-373-3p
- hsa-miR-374b-3p
- hsa-miR-374c-5p
- hsa-miR-381-3p
- hsa-miR-410-3p
- hsa-miR-423-3p
- hsa-miR-423-5p
- hsa-miR-424-3p
- hsa-miR-424-5p
- hsa-miR-4261
- hsa-miR-4270
- hsa-miR-4274
- hsa-miR-4276
- hsa-miR-4279
- hsa-miR-4306
- hsa-miR-4307
- hsa-miR-4311
- hsa-miR-452-3p
- hsa-miR-4644
- hsa-miR-4676-3p
- hsa-miR-483-3p
- hsa-miR-492
- hsa-miR-494-3p
- hsa-miR-495-3p
- hsa-miR-497-3p
- hsa-miR-499a-3p
- hsa-miR-503-3p
- hsa-miR-503-5p
- hsa-miR-508-3p
- hsa-miR-512-3p
- hsa-miR-5195-3p
- hsa-miR-519d-3p
- hsa-miR-520a-3p
- hsa-miR-520b-3p
- hsa-miR-520c-3p
- hsa-miR-520d-3p
- hsa-miR-520e-3p
- hsa-miR-520g-3p
- hsa-miR-520h
- hsa-miR-525-3p
- hsa-miR-526b-3p
- hsa-miR-532-3p
- hsa-miR-543
- hsa-miR-545-3p
- hsa-miR-548a-3p
- hsa-miR-548d-3p
- hsa-miR-548e-3p
- hsa-miR-548f-3p
- hsa-miR-548l
- hsa-miR-548n
- hsa-miR-548p
- hsa-miR-548u
- hsa-miR-567
- hsa-miR-568
- hsa-miR-5688
- hsa-miR-569
- hsa-miR-571
- hsa-miR-577
- hsa-miR-590-3p
- hsa-miR-593-3p
- hsa-miR-646
- hsa-miR-652-3p
- hsa-miR-6838-5p
- hsa-miR-711
- hsa-miR-765
- hsa-miR-877-3p
- hsa-miR-892c-3p
- hsa-miR-922
- hsa-miR-93-3p
- hsa-miR-943
